SYNCRIP (synaptotagmin binding cytoplasmic RNA interacting protein)
Homo sapiens, TransmiR v3, ChIP-seq

Level 1: binding at a predicted promoter (2):
- hsa-mir-10396a
- hsa-mir-3648-2
